Organism: Homo sapiens
Source: Harmonizome dataset GO Biological Process Annotations 2015
Set type: biological process

Genes (2):
- TNNT1 (troponin T1, slow skeletal type)
- MB (myoglobin)

Set: slow-twitch skeletal muscle fiber contraction
A process in which force is generated within slow-twitch skeletal muscle tissue, resulting in a change in muscle geometry. Force generation involves a chemo-mechanical energy conversion step that is carried out by the actin/myosin complex activity, which generates force through ATP hydrolysis. The slow-twitch skeletal muscle is characterized by slow time parameters, low force development and resistance to fatigue. (Gene Ontology, GO_0031444)
Link: http://amigo.geneontology.org/amigo/term/GO:0031444
